# phosphatidylinositol-mediated signaling

Organism: Canis lupus familiaris
Source: Gene Ontology annotations
Aspect: biological process
Evidence codes: IBA biological aspect of ancestor; IEA electronic annotation

The series of molecular signals in which a cell uses a phosphatidylinositol-mediated signaling to convert a signal into a response. Phosphatidylinositols include phosphatidylinositol (PtdIns) and its phosphorylated derivatives.

Genes annotated directly: involved in, IBA; IEA (16):
- MTMR14 (myotubularin related protein 14)
- PI4KA (phosphatidylinositol 4-kinase alpha)
- PIK3C2A (phosphatidylinositol-4-phosphate 3-kinase catalytic subunit type 2 alpha)
- PIK3C2B (phosphatidylinositol-4-phosphate 3-kinase catalytic subunit type 2 beta)
- PIK3C2G (phosphatidylinositol-4-phosphate 3-kinase catalytic subunit type 2 gamma)
- PIK3C3 (phosphatidylinositol 3-kinase catalytic subunit type 3)
- PIK3CB (phosphatidylinositol-4,5-bisphosphate 3-kinase catalytic subunit beta)
- PIK3CD (phosphatidylinositol-4,5-bisphosphate 3-kinase catalytic subunit delta)
- PIK3CG (phosphatidylinositol-4,5-bisphosphate 3-kinase catalytic subunit gamma)
- PLCB2 (phospholipase C beta 2)
- PLCG1 (phospholipase C gamma 1)
- PLCG2 (phospholipase C gamma 2)
- PLCH1 (phospholipase C eta 1)
- PLCH2 (phospholipase C eta 2)
- PLCL1 (phospholipase C like 1 (inactive))
- PLCL2 (phospholipase C like 2)

Genes annotated directly: involved in, IEA (6):
PI4KB, PIK3CA, PLCB1, PLCB3, PLCB4, PLCE1

Identifier: GO:0048015
Synonyms: phosphatidylinositol-mediated signal transduction; phosphatidylinositol-mediated signalling; phosphoinositide-mediated signaling; phosphoinositide-mediated signalling
Parent terms: is a intracellular signal transduction
